MSX1 (msh homeobox 1)
Homo sapiens, ChEA3 tissue library, all tissues

Content: genes co-expressed with the factor in samples of this tissue

Co-expressed genes (300):
RP11-326C3.16 TPT1P1 PIPSL ME2P1 RP11-807H22.5 HNRNPRP1 RP11-759L5.2 MTATP8P2 RPS12P31 LMX1A FAM133CP APCDD1 LGI1 CTD-3105H18.16 RPL41 SULT1E1 CLUL1 GOLGA6L1 TCF12 CHCHD3 WNT10B GPR62 RPS27 XPOTP1 NBPF25P
EVX2 RPL37A MTCO3P12 TMA7 CBLN4 AC018892.9 RPL31 MEX3B CTC-471J1.10 BTBD7P1 FMO9P FAM229B TRPM3 FERP1 RPL9 NDUFV3 NBEAL1 RP1-313L4.4 HNRNPA1P41 SOX21 OR4F13P TMSB4XP4 TTC6 HMGN2P4 ASCL1
TMEM132C TPBG HTR2C ROMO1 MTATP8P1 RP5-874C20.8 RPS14 PRR23C RPL23AP2 DAQB-143M3.10 RPL34 HECW2 FGFR2 RBIS ROM1 MID1 ELOB ATP5MJ BUD31 FZD10 AC004893.10 RP11-38O23.4 KLHL33 SEM1 NDUFA13
RPL30 ZNF503 UBL5 RPL36 ZNRF3 SRP14 RPL6P2 RP11-231P20.6 BTC XXBAC-BCX105D18.9 RPL23P2 ANKRD36BP1 RPL21 RPS28 SLIT2 SELENOK RAB12 RP11-249L21.4 TEX15 HES1 COG2 KLHL29 PET100 AC090958.1 RP11-58A17.2
COXFA4 COX6C RP11-32B5.1 RBM24 MTHFD2P1 DIPK2A RP4-613B23.5 TFAP4 RP11-213G2.1 RP11-542C16.2 RPL37 PPT2-EGFL8 LRRC69 ZNF688 ANKS1B CTC-287O8.1 TMEM258 CTXN3 TCEAL9 AC004953.1 SF3B6 SSBP3 ATP5MC2 CRYBB2P1 GASK1A
TEKT3 ADAMTS20 ABCG4 SMIM26 RP11-248J23.5 ANKFN1 RPS29 MRPL33 RP5-994D16.11 SHOX CDKL1 TBXA2R RP11-196G11.1 PSG2 MT-ATP8 NEUROD2 TTC23L RPLP1 TRIM72 RP5-828K20.1 COX7A2 KLLN TMSB15B CACNA1D GRM8
GRIN3B EN2 IFTAP FSCN3 SLITRK5 EIF4EP1 GBP1P1 ATP5PD FOXB1 RHOBTB1 RPL35A YBX1P1 TMEM192 RPLP2 RFX4 KB-1980E6.2 RP11-350G24.2 TPTE2P5 LYG2 RP11-864I4.1 MTCO3P13 PFDN5 PPARA NR2F1 NHLRC2
RPS27A RSPH10B RPS6KA6 NR2F2 PGBD4 SNRPD2 FKRP PTCHD1 RPL13A SLC25A48 COMMD6 LSMEM2 HMGN1P14 ATP5PF TRMT112 BMP7 ZNF66 KCTD1 HNRNPA1P54 MN1 CHST5 COX7A2L PDE12 SPDYE12 GPR35
PARD3B RPL23A RP11-360O19.5 DKK2 NDUFA2 RPSAP21 POLR2I LRAT C12orf57 RPS4XP13 RPS3AP46 NDUFA12 RP11-128B16.5 CCDC181 RP11-260N14.1 RP11-371E8.4 COL4A6 RP11-79P5.10 NDUFC2-KCTD14 PDGFA PKNOX2 RPL36A C4orf36 FAU AC006026.1
PURG RPSAP48 RPS27L HSP90AA1 CTD-2006C1.10 ATP5ME HSP90AB7P KREMEN1 MMACHC RPL7 ZNF521 ABC7-42418200C9.1 GRM3 RP11-44M6.3 ZPR1 BEX3 VIPR2 PTMA H4C3 MYL6 COX7C CD47 KCNJ3 PCNX2 HIPK2
ATP5MF ADRB1 EFCAB11 PCDHB3 NDUFB5 OST4 DCAF12L1 MARVELD2 RP11-795F19.5 C8orf34 RP6-218J18.2 EMX2 RPL32 EPC2 SIAH3 RP11-551L14.4 TPRKB SERPINI2 RP11-113C12.4 RP11-397G17.1 TSSC2 HIGD1B GJB7 CMC2 EIF4BP6
TOX3 NTNG1 CNNM2 MOV10L1 SULT1A1 CIMIP2A NDUFS5 GPR85 TUSC1 AC008686.1 LRRC9 ZNF300P1 DRC5 KLF2P2 INPP1 RPL21P136 RP11-452N17.1 RP11-15G8.1 EMC2 PCDHB1 YTHDF2P1 PPIL6 SLITRK4 CETN3 USP21
